# Ctla4 Deficiency

Organism: Homo sapiens
Source: Harmonizome dataset DisGeNET Gene-Disease Associations
Set type: disease
Association: gene-disease associations curated from genetic association studies
Measurement: genetic association by data aggregation from genome-wide association and other genetic association studies

Genes (8):
PIK3CD CTLA4 LRBA PIK3CB AIRE PIK3CG FOXP3 PIK3CA

Link: https://www.disgenet.org/browser/0/1/0/C4728035
